# cellular response to superoxide

Organism: Xenopus tropicalis
Source: Gene Ontology annotations
Aspect: biological process
Evidence codes: IBA biological aspect of ancestor

Any process that results in a change in state or activity of a cell (in terms of movement, secretion, enzyme production, gene expression, etc.) as a result of a superoxide stimulus. Superoxide is the anion, oxygen-, formed by addition of one electron to dioxygen (O2) or any compound containing the superoxide anion.

Genes annotated directly (1):
- adprs (ADP-ribosylserine hydrolase): involved in, IBA

Further genes annotated to more specific terms (5):
sod1, sod3, prdx2, prdx1, ccs

Identifier: GO:0071451
Parent terms: is a response to superoxide; is a cellular response to oxygen radical
Child terms with annotated genes: removal of superoxide radicals (5)
